Gene set: positive regulation of p38mapk cascade
Species: Homo sapiens
Database: Harmonizome dataset GO Biological Process Annotations 2015
Description: Any process that activates or increases the frequency, rate or extent of p38MAPK cascade. (Gene Ontology, GO_1900745)
Link: http://amigo.geneontology.org/amigo/term/GO:1900745
Set type: biological process

Genes (9):
VEGFA, XDH, GADD45A, BMP2, GADD45B, GADD45G, MAP3K4, SASH1, MAP3K3
